IA-LM
Homo sapiens, Enrichr library DepMap WG CRISPR Screens Broad CellLines 2019

Set type: genes whose CRISPR knockout reduces the fitness of a cancer cell line
Resource: https://depmap.org/

Genes (348):
ABCG1, ABHD13, ACAD9, ACSL3, ACTR3, ACTR5, ACVR2A, ACYP1, AGBL4, AKIRIN1, ALDH7A1, ALG6, ANKRD11, ANP32E, APOBEC3G, ARHGAP23, ARHGAP29, ARHGDIA, ARID2, ARID3A, ARID5A, ARMC5, ARPP19, ASCL5, ATIC,
ATM, ATP2B4, ATP5MG, ATP5PB, ATP5PO, ATXN7L3, BEND6, BRD8, BRIP1, BTN1A1, C10orf95, C3orf38, C3orf80, C8orf33, CA4, CABP4, CAMP, CAND1, CARD10, CASQ2, CCDC121, CCDC71, CCDC8, CD19, CD4,
CDC25C, CDH15, CDKAL1, CEACAM16, CEP55, CEP85L, CIC, CIP2A, CIZ1, CLCC1, CLDN19, CLEC4A, CNN1, COX16, COX4I1, COX6B1, COX8A, CREBBP, CRISP1, CRYM, DDX39B, DHX38, DLD, DLST, DNAJB11,
DOT1L, DPF2, DPY30, DTD2, DUSP16, E2F3, EED, EGLN1, EGR2, ELMOD1, ELP4, EP300, EPC1, EPS8L3, EXD1, EZH1, FASN, FBXL6, FDX1, FIS1, FITM2, FLII, FLT3LG, FOSL1, FOXM1,
FSAF1, FSCN1, FSTL4, FTCD, GABARAPL1, GABPB1, GDF2, GFAP, GFI1B, GML, GNA11, GP1BB, GPAA1, GPR137C, GSTA1, GTF2H2, GUCA2A, H2AC11, HAPLN2, HBEGF, HBS1L, HDLBP, HNRNPA2B1, HNRNPUL2, HOXD4,
IBA57, IQCF1, ISCA1, ITGA11, ITGA2B, ITGAL, ITGAV, ITPRID2, KCNJ14, KCNMA1, KEAP1, KIF20A, KLHDC8A, KMT5A, KRAS, LAMB2, LAMTOR1, LENG1, LIAS, LIN7C, LPAR2, LRRC14, LRRN4CL, LTB4R2, LYPD2,
M6PR, MAF1, MALSU1, MAP3K11, MAP3K5, MBLAC1, MBOAT4, MEN1, MFN1, MGA, MIA2, MOK, MRM2, MROH1, MRPL23, MRPL30, MRPL46, MRPL48, MRPL51, MRPS17, MRPS18C, MRPS2, MRPS28, MSL1, MTERF4,
NARS2, NDUFA10, NDUFA3, NDUFAF1, NDUFB2, NDUFB3, NDUFB7, NDUFC2, NDUFS1, NDUFS8, NFU1, NFYA, NME5, NPIPA5, NR6A1, NRN1, NRP2, NSUN4, NTF3, NUBPL, ODR4, OGDH, OR10K1, OR4N5, OR5L2,
OR8A1, OST4, P2RY2, PAGR1, PARN, PATZ1, PAX3, PCDHA13, PCDHGA12, PCYT2, PDCL, PDE12, PDZK1IP1, PEX1, PEX14, PHF21B, PHOX2A, PI16, PIAS1, PIERCE1, PIGB, PIWIL3, PLA2G4D, PLA2G4E, PLD4,
PLEC, PLIN3, PPP1R15A, PRAMEF17, PRF1, PRLHR, PRODH2, PRUNE1, PSMB10, PSMD9, PTCD1, PTMS, PXN, PYURF, RAB11A, RAB4A, RAVER2, RBX1, REXO2, RFK, RILPL1, RMI2, RMND1, RNF103, RNF112,
RNF41, RPE65, RPL35A, S100A13, SAP130, SBK1, SCRT1, SDHAF1, SEC61A2, SEPHS1, SET, SEZ6, SGCE, SLC25A48, SLC26A7, SLC26A8, SLC27A2, SLC34A3, SLC35B2, SLC39A10, SLC3A2, SLC4A5, SLC5A2, SLMAP, SLX1A,
SMARCA5, SMR3B, SMTN, SMUG1, SMURF1, SNAP29, SOCS3, SOX15, SPINK8, SRRD, SSH2, STK11, STUB1, SUCO, SUDS3, SYT11, SZT2, TBC1D20, TCHH, TCHHL1, TDG, TEPSIN, TGM7, TGOLN2, THEM5,
THTPA, TM6SF2, TMEM184A, TMIE, TNP1, TNS3, TP53, TP53BP1, TRIM71, TRPC7, TTF1, TUFM, TVP23C, UBE2E1, UBE2G1, UBE2G2, UBE2J2, UBE2S, UCN, UMPS, USP19, USP24, USP3, UTP6, VKORC1L1,
VPS45, VPS72, WDR54, XTBD1, YIPF7, YPEL1, YPEL3, YPEL4, ZBTB3, ZFTRAF1, ZFYVE16, ZNF16, ZNF3, ZNF324B, ZNF469, ZNF563, ZNF629, ZNF696, ZNF705B, ZNF836, ZNF85, ZPBP2, ZZZ3
